tRNA binding
Xenopus tropicalis, Gene Ontology annotations

Binding to a transfer RNA.

Identifier: GO:0000049
Parent terms: is a RNA binding
Aspect: molecular function
Evidence codes: IBA biological aspect of ancestor; IEA electronic annotation; ISS sequence or structural similarity

Genes annotated directly (7):
- cars1 (cysteinyl-tRNA synthetase 1): enables, ISS
- ctu1 (cytosolic thiouridylase subunit 1): enables, IEA; ISS; IBA
- eif2a (eukaryotic translation initiation factor 2A): enables, IEA; IBA
- eif2s3 (eukaryotic translation initiation factor 2 subunit gamma): enables, IEA | contributes to, IBA
- elp5 (elongator acetyltransferase complex subunit 5): contributes to, IBA
- trmt10c (tRNA methyltransferase 10C, mitochondrial RNase P subunit): enables, ISS; IBA
- xpot (exportin, tRNA): enables, IEA; IBA

Genes annotated directly: enables, IEA (13):
ears2, ctu2, mettl1, trmt11, yars1, trmt1l, dus2, iars1, fars2, iars2, trmt1, farsa, aimp1

Genes annotated directly: enables, IBA (23):
- alkbh8 (alkB homolog 8, tRNA methyltransferase)
- dalrd3 (DALR anticodon binding domain containing 3)
- elp1 (elongator acetyltransferase complex subunit 1)
- kars1 (lysyl-tRNA synthetase 1)
- LOC100497952 (threonylcarbamoyl-AMP synthase)
- LOC100498107 (uncharacterized LOC100498107)
- LOC108648340
- nemf (nuclear export mediator factor)
- nsun2 (NOP2/Sun RNA methyltransferase 2)
- onecut2 (one cut homeobox 2)
- pstk (phosphoseryl-tRNA kinase)
- ptcd1 (pentatricopeptide repeat domain 1)
- sars1 (seryl-tRNA synthetase 1)
- sars2 (seryl-tRNA synthetase 2, mitochondrial)
- satpa (succinate-acetate transporter protein gene a)
- sepsecs (Sep (O-phosphoserine) tRNA:Sec (selenocysteine) tRNA synthase)
- trmt10a (tRNA methyltransferase 10A)
- trmt10b (tRNA methyltransferase 10B)
- trmt9b (tRNA methyltransferase 9B (putative))
- trnau1ap (tRNA selenocysteine 1 associated protein 1)
- trnt1 (tRNA nucleotidyl transferase, CCA-adding, 1)
- tyw5 (tRNA-yW synthesizing protein 5)
- yrdc (yrdC N6-threonylcarbamoyltransferase domain containing)
